pronephric tubule
Danio rerio, FishEnrichr library Phenotype GeneRIF

Set type: genes linked to the term through PubMed papers that mention both

Genes (13):
mecom, epcam, wt1a, osr1, wwtr1, notch1a, ocrl, cd164, irx1b, sim1a, vhl, mnx2b, wnt8a
